Organism: Homo sapiens
Source: Harmonizome dataset HMDB Metabolites of Enzymes
Set type: metabolite
Association: protein-metabolite associations by manual literature curation
Measurement: association by literature curation

Genes (34):
APOA1 APOA4 APOA5 APOB APOC3 APOE CD36 CEL CES1 CETP CPT1A CPT1B CPT2 DGAT1 DGAT2 LIPA LIPC LIPE LIPF LIPG LPL MGLL MOGAT1 MOGAT2 MOGAT3
MTTP P4HB PLB1 PNLIP PNLIPRP1 PNLIPRP2 PNPLA3 PNPLA4 SLC27A1

Gene list: TG(16:1(9Z)/20:5(5Z,8Z,11Z,14Z,17Z)/22:5(7Z,10Z,13Z,16Z,19Z))
Link: http://www.hmdb.ca/metabolites/HMDB49004
